# nuclear inner membrane (GO:0005637)

Organism: Homo sapiens
Source: miEAA, GO Annotations indirect mature

microRNAs (563):
hsa-let-7a-5p hsa-let-7b-5p hsa-let-7c-5p hsa-let-7d-5p hsa-let-7e-5p hsa-miR-1-3p hsa-miR-100-5p hsa-miR-101-3p hsa-miR-103a-3p hsa-miR-107 hsa-miR-10a-5p hsa-miR-10b-3p hsa-miR-10b-5p hsa-miR-1182 hsa-miR-122-5p hsa-miR-1227-5p hsa-miR-1228-3p hsa-miR-122b-3p hsa-miR-1233-5p hsa-miR-1236-3p hsa-miR-124-3p hsa-miR-1245b-3p hsa-miR-1246 hsa-miR-1252-3p hsa-miR-125b-5p
hsa-miR-126-3p hsa-miR-1260a hsa-miR-1260b hsa-miR-1266-5p hsa-miR-1267 hsa-miR-1273h-5p hsa-miR-1278 hsa-miR-128-1-5p hsa-miR-128-2-5p hsa-miR-128-3p hsa-miR-1283 hsa-miR-1285-3p hsa-miR-129-5p hsa-miR-1295b-3p hsa-miR-1299 hsa-miR-1301-3p hsa-miR-1302 hsa-miR-130b-3p hsa-miR-132-3p hsa-miR-133b hsa-miR-134-3p hsa-miR-137-3p hsa-miR-138-2-3p hsa-miR-138-5p hsa-miR-141-3p
hsa-miR-142-3p hsa-miR-142-5p hsa-miR-143-3p hsa-miR-143-5p hsa-miR-144-3p hsa-miR-144-5p hsa-miR-145-3p hsa-miR-145-5p hsa-miR-1468-3p hsa-miR-146a-5p hsa-miR-146b-5p hsa-miR-1470 hsa-miR-148a-3p hsa-miR-149-3p hsa-miR-149-5p hsa-miR-154-5p hsa-miR-155-3p hsa-miR-155-5p hsa-miR-15a-3p hsa-miR-15a-5p hsa-miR-15b-5p hsa-miR-16-1-3p hsa-miR-16-5p hsa-miR-17-5p hsa-miR-181a-5p
hsa-miR-181b-5p hsa-miR-181c-5p hsa-miR-181d-5p hsa-miR-182-5p hsa-miR-1825 hsa-miR-185-5p hsa-miR-186-5p hsa-miR-188-3p hsa-miR-18a-3p hsa-miR-18a-5p hsa-miR-190a-3p hsa-miR-191-3p hsa-miR-1910-3p hsa-miR-192-3p hsa-miR-192-5p hsa-miR-193b-3p hsa-miR-194-5p hsa-miR-195-5p hsa-miR-196a-5p hsa-miR-197-3p hsa-miR-1972 hsa-miR-199a-3p hsa-miR-199a-5p hsa-miR-199b-5p hsa-miR-19b-3p
hsa-miR-200a-3p hsa-miR-200b-3p hsa-miR-200c-3p hsa-miR-204-3p hsa-miR-204-5p hsa-miR-205-3p hsa-miR-205-5p hsa-miR-2053 hsa-miR-206 hsa-miR-208a-5p hsa-miR-208b-5p hsa-miR-20a-5p hsa-miR-21-3p hsa-miR-21-5p hsa-miR-215-3p hsa-miR-215-5p hsa-miR-216a-3p hsa-miR-216a-5p hsa-miR-216b-5p hsa-miR-217-5p hsa-miR-22-3p hsa-miR-221-3p hsa-miR-222-3p hsa-miR-2276-3p hsa-miR-2276-5p
hsa-miR-23a-3p hsa-miR-23b-3p hsa-miR-23b-5p hsa-miR-24-3p hsa-miR-25-3p hsa-miR-2682-5p hsa-miR-26a-5p hsa-miR-26b-5p hsa-miR-27a-3p hsa-miR-27b-3p hsa-miR-296-5p hsa-miR-29b-1-5p hsa-miR-29c-3p hsa-miR-302c-5p hsa-miR-30a-5p hsa-miR-30b-3p hsa-miR-30b-5p hsa-miR-30c-1-3p hsa-miR-30c-2-3p hsa-miR-30c-5p hsa-miR-30d-5p hsa-miR-30e-5p hsa-miR-31-3p hsa-miR-3117-3p hsa-miR-3121-3p
hsa-miR-3122 hsa-miR-3133 hsa-miR-3135b hsa-miR-3140-5p hsa-miR-3143 hsa-miR-3149 hsa-miR-3150b-3p hsa-miR-3154 hsa-miR-3155a hsa-miR-3155b hsa-miR-3156-3p hsa-miR-3160-3p hsa-miR-3161 hsa-miR-3163 hsa-miR-3179 hsa-miR-3183 hsa-miR-3187-5p hsa-miR-3190-3p hsa-miR-3190-5p hsa-miR-3192-5p hsa-miR-3199 hsa-miR-32-3p hsa-miR-3202 hsa-miR-323a-3p hsa-miR-324-3p
hsa-miR-329-3p hsa-miR-329-5p hsa-miR-331-3p hsa-miR-335-3p hsa-miR-335-5p hsa-miR-338-5p hsa-miR-339-5p hsa-miR-33a-3p hsa-miR-340-5p hsa-miR-342-3p hsa-miR-34a-3p hsa-miR-34a-5p hsa-miR-34b-3p hsa-miR-34b-5p hsa-miR-34c-5p hsa-miR-3529-3p hsa-miR-3613-3p hsa-miR-362-3p hsa-miR-3620-3p hsa-miR-3652 hsa-miR-3658 hsa-miR-365a-5p hsa-miR-365b-5p hsa-miR-3662 hsa-miR-3664-3p
hsa-miR-3665 hsa-miR-367-5p hsa-miR-3671 hsa-miR-3679-3p hsa-miR-3681-3p hsa-miR-3682-5p hsa-miR-3689a-3p hsa-miR-3689b-3p hsa-miR-3689c hsa-miR-3689d hsa-miR-370-3p hsa-miR-373-3p hsa-miR-374a-5p hsa-miR-374c-3p hsa-miR-375-3p hsa-miR-377-5p hsa-miR-378a-3p hsa-miR-378b hsa-miR-378c hsa-miR-378d hsa-miR-378e hsa-miR-378f hsa-miR-378g hsa-miR-378h hsa-miR-378i
hsa-miR-379-3p hsa-miR-383-3p hsa-miR-3913-5p hsa-miR-3919 hsa-miR-3926 hsa-miR-3941 hsa-miR-3942-3p hsa-miR-3944-5p hsa-miR-3973 hsa-miR-410-3p hsa-miR-411-5p hsa-miR-421 hsa-miR-422a hsa-miR-424-5p hsa-miR-4251 hsa-miR-4258 hsa-miR-4262 hsa-miR-4269 hsa-miR-4280 hsa-miR-4282 hsa-miR-4284 hsa-miR-4290 hsa-miR-4293 hsa-miR-4298 hsa-miR-4301
hsa-miR-4304 hsa-miR-4306 hsa-miR-4307 hsa-miR-4311 hsa-miR-4314 hsa-miR-4318 hsa-miR-4326 hsa-miR-433-3p hsa-miR-4330 hsa-miR-4421 hsa-miR-4423-3p hsa-miR-4423-5p hsa-miR-4427 hsa-miR-4430 hsa-miR-4434 hsa-miR-4436a hsa-miR-4437 hsa-miR-4438 hsa-miR-4466 hsa-miR-4469 hsa-miR-4470 hsa-miR-4474-5p hsa-miR-4480 hsa-miR-4482-3p hsa-miR-4487
hsa-miR-4497 hsa-miR-449a hsa-miR-449b-5p hsa-miR-449c-5p hsa-miR-450a-1-3p hsa-miR-4516 hsa-miR-4518 hsa-miR-4520-3p hsa-miR-4524a-3p hsa-miR-4524b-3p hsa-miR-4531 hsa-miR-4533 hsa-miR-4537 hsa-miR-455-3p hsa-miR-4638-3p hsa-miR-4644 hsa-miR-4645-5p hsa-miR-4646-5p hsa-miR-4648 hsa-miR-4650-5p hsa-miR-4654 hsa-miR-4659a-3p hsa-miR-4659b-3p hsa-miR-4667-3p hsa-miR-4667-5p
hsa-miR-4668-5p hsa-miR-4673 hsa-miR-4674 hsa-miR-4679 hsa-miR-4700-5p hsa-miR-4701-5p hsa-miR-4707-3p hsa-miR-4708-3p hsa-miR-4713-5p hsa-miR-4715-3p hsa-miR-4717-5p hsa-miR-4723-3p hsa-miR-4727-5p hsa-miR-4728-5p hsa-miR-4729 hsa-miR-4735-5p hsa-miR-4736 hsa-miR-4738-5p hsa-miR-4740-3p hsa-miR-4742-3p hsa-miR-4743-3p hsa-miR-4746-3p hsa-miR-4755-3p hsa-miR-4756-3p hsa-miR-4758-3p
hsa-miR-4760-3p hsa-miR-4760-5p hsa-miR-4767 hsa-miR-4768-5p hsa-miR-4769-3p hsa-miR-4769-5p hsa-miR-4772-3p hsa-miR-4775 hsa-miR-4776-3p hsa-miR-4778-3p hsa-miR-4778-5p hsa-miR-4782-5p hsa-miR-4784 hsa-miR-4793-3p hsa-miR-4797-5p hsa-miR-4802-3p hsa-miR-483-3p hsa-miR-484 hsa-miR-488-3p hsa-miR-491-5p hsa-miR-497-5p hsa-miR-5000-3p hsa-miR-5001-3p hsa-miR-500a-5p hsa-miR-500b-3p
hsa-miR-502-5p hsa-miR-504-3p hsa-miR-5047 hsa-miR-508-5p hsa-miR-5088-3p hsa-miR-5088-5p hsa-miR-5094 hsa-miR-510-5p hsa-miR-5100 hsa-miR-516b-5p hsa-miR-5186 hsa-miR-5189-5p hsa-miR-520c-3p hsa-miR-520d-5p hsa-miR-520g-3p hsa-miR-520h hsa-miR-524-5p hsa-miR-539-5p hsa-miR-541-5p hsa-miR-543 hsa-miR-544a hsa-miR-548a-5p hsa-miR-548ab hsa-miR-548ac hsa-miR-548ad-5p
hsa-miR-548ae-5p hsa-miR-548aj-5p hsa-miR-548ak hsa-miR-548am-5p hsa-miR-548ap-5p hsa-miR-548aq-5p hsa-miR-548ar-5p hsa-miR-548as-3p hsa-miR-548as-5p hsa-miR-548at-5p hsa-miR-548au-3p hsa-miR-548au-5p hsa-miR-548aw hsa-miR-548ay-5p hsa-miR-548b-5p hsa-miR-548bb-3p hsa-miR-548bb-5p hsa-miR-548c-3p hsa-miR-548c-5p hsa-miR-548d-3p hsa-miR-548d-5p hsa-miR-548f-5p hsa-miR-548g-5p hsa-miR-548h-3p hsa-miR-548h-5p
hsa-miR-548i hsa-miR-548j-5p hsa-miR-548o-5p hsa-miR-548s hsa-miR-548w hsa-miR-548x-5p hsa-miR-548y hsa-miR-548z hsa-miR-555 hsa-miR-556-3p hsa-miR-558 hsa-miR-5580-3p hsa-miR-5582-5p hsa-miR-5584-5p hsa-miR-5585-3p hsa-miR-5586-3p hsa-miR-5586-5p hsa-miR-559 hsa-miR-5680 hsa-miR-5693 hsa-miR-5696 hsa-miR-5699-3p hsa-miR-570-3p hsa-miR-5703 hsa-miR-5704
hsa-miR-5706 hsa-miR-576-5p hsa-miR-579-3p hsa-miR-582-5p hsa-miR-586 hsa-miR-589-5p hsa-miR-590-3p hsa-miR-590-5p hsa-miR-592 hsa-miR-596 hsa-miR-597-5p hsa-miR-599 hsa-miR-603 hsa-miR-607 hsa-miR-6084 hsa-miR-6086 hsa-miR-6089 hsa-miR-609 hsa-miR-612 hsa-miR-6124 hsa-miR-613 hsa-miR-6134 hsa-miR-615-3p hsa-miR-619-5p hsa-miR-627-5p
hsa-miR-629-3p hsa-miR-637 hsa-miR-642a-5p hsa-miR-6499-3p hsa-miR-6501-5p hsa-miR-6504-3p hsa-miR-6506-5p hsa-miR-6511a-5p hsa-miR-6512-3p hsa-miR-6513-5p hsa-miR-6515-3p hsa-miR-6516-5p hsa-miR-652-3p hsa-miR-655-5p hsa-miR-657 hsa-miR-661 hsa-miR-664a-3p hsa-miR-664b-3p hsa-miR-668-3p hsa-miR-6715b-5p hsa-miR-6716-5p hsa-miR-6720-5p hsa-miR-6721-5p hsa-miR-6732-3p hsa-miR-6738-3p
hsa-miR-6739-3p hsa-miR-6742-3p hsa-miR-6748-3p hsa-miR-675-3p hsa-miR-675-5p hsa-miR-6752-3p hsa-miR-6757-3p hsa-miR-6758-3p hsa-miR-6758-5p hsa-miR-6762-5p hsa-miR-6769b-3p hsa-miR-6770-5p hsa-miR-6771-3p hsa-miR-6773-3p hsa-miR-6778-3p hsa-miR-6778-5p hsa-miR-6779-5p hsa-miR-6780a-5p hsa-miR-6785-5p hsa-miR-6788-5p hsa-miR-6789-3p hsa-miR-6799-5p hsa-miR-6808-5p hsa-miR-6809-3p hsa-miR-6812-3p
hsa-miR-6817-5p hsa-miR-6825-5p hsa-miR-6826-3p hsa-miR-6826-5p hsa-miR-6833-3p hsa-miR-6845-5p hsa-miR-6849-3p hsa-miR-6850-3p hsa-miR-6851-5p hsa-miR-6856-5p hsa-miR-6860 hsa-miR-6861-5p hsa-miR-6867-3p hsa-miR-6873-5p hsa-miR-6875-3p hsa-miR-6878-3p hsa-miR-6879-3p hsa-miR-6880-5p hsa-miR-6883-5p hsa-miR-6888-3p hsa-miR-6890-3p hsa-miR-6892-3p hsa-miR-6893-3p hsa-miR-6893-5p hsa-miR-6895-5p
hsa-miR-7-1-3p hsa-miR-7-2-3p hsa-miR-7-5p hsa-miR-708-5p hsa-miR-7106-5p hsa-miR-7108-3p hsa-miR-7151-3p hsa-miR-7153-5p hsa-miR-7154-5p hsa-miR-7155-5p hsa-miR-7156-3p hsa-miR-744-3p hsa-miR-744-5p hsa-miR-765 hsa-miR-766-3p hsa-miR-7703 hsa-miR-7847-3p hsa-miR-7977 hsa-miR-8052 hsa-miR-8055 hsa-miR-8060 hsa-miR-8061 hsa-miR-8081 hsa-miR-8089 hsa-miR-8485
hsa-miR-874-5p hsa-miR-877-3p hsa-miR-887-5p hsa-miR-9-5p hsa-miR-924 hsa-miR-92a-3p hsa-miR-92b-3p hsa-miR-93-5p hsa-miR-935 hsa-miR-937-5p hsa-miR-940 hsa-miR-941 hsa-miR-942-5p
